Organism: Danio rerio
Source: FishEnrichr library GO Biological Process GeneRIF Predicted zscore
Set type: genes predicted for the term from their co-expression with genes already linked to it

Genes (72):
- il1b (interleukin 1, beta)
- piezo1 (piezo type mechanosensitive ion channel component 1 (Er blood group))
- bmp2a (bone morphogenetic protein 2a)
- crabp2a (cellular retinoic acid binding protein 2, a)
- csf3a (colony stimulating factor 3 (granulocyte) a)
- acvrl1 (activin A receptor like type 1)
- col18a1a (collagen type XVIII alpha 1 chain a)
- tnfa (tumor necrosis factor a (TNF superfamily, member 2))
- cd180 (CD180 molecule)
- mdka (midkine a)
- ptgdsb.1 (prostaglandin D2 synthase b, tandem duplicate 1)
- lum (lumican)
- creb3l2 (cAMP responsive element binding protein 3 like 2)
- col1a1b (collagen, type I, alpha 1b)
- tlr5a (toll-like receptor 5a)
- ptgs2a (prostaglandin-endoperoxide synthase 2a)
- itgb1a (integrin subunit beta 1a)
- sparc (secreted protein, acidic, cysteine-rich (osteonectin))
- mmp14b (matrix metallopeptidase 14b (membrane-inserted))
- fn1b (fibronectin 1b)
- fn1a (fibronectin 1a)
- rnf213a (ring finger protein 213a)
- aqp3a (aquaporin 3a)
- col12a1a (collagen, type XII, alpha 1a)
- tp63 (tumor protein p63)
- f10 (coagulation factor X)
- col12a1b (collagen, type XII, alpha 1b)
- twist3 (twist3)
- cd2ap (CD2 associated protein)
- tnfb (tumor necrosis factor b (TNF superfamily, member 2))
- optn (optineurin)
- klf6a (KLF transcription factor 6a)
- cxcl18b (chemokine (C-X-C motif) ligand 18b)
- met (MET proto-oncogene, receptor tyrosine kinase)
- tlr5b (toll-like receptor 5b)
- mmp13a.1 (matrix metallopeptidase 13a, tandem duplicate 1)
- il4r.1 (interleukin 4 receptor, tandem duplicate 1)
- cxcl8b.1 (C-X-C motif chemokine ligand 8b, tandem duplicate 1)
- gpr132b (G protein-coupled receptor 132b)
- cfl1l (cofilin 1 (non-muscle), like)
- fgfrl1a (fibroblast growth factor receptor like 1a)
- il6st (interleukin 6 cytokine family signal transduce)
- col1a1a (collagen, type I, alpha 1a)
- sdc4 (syndecan 4)
- rbp4 (retinol binding protein 4, plasma)
- tnfrsf1a (tumor necrosis factor receptor superfamily, member 1a)
- aldh1a2 (aldehyde dehydrogenase 1 family, member A2)
- cldnb (claudin b)
- krt8 (keratin 8)
- mmp14a (matrix metallopeptidase 14a (membrane-inserted))
- wls (Wnt ligand secretion mediator)
- pdgfrb (platelet-derived growth factor receptor, beta polypeptide)
- ctsk (cathepsin K)
- cav1 (caveolin 1)
- ehd1b (EH domain containing 1b)
- rgs2 (regulator of G protein signaling 2)
- rpl5a (ribosomal protein L5a)
- fzd2 (frizzled class receptor 2)
- tgfb1a (transforming growth factor, beta 1a)
- sdc2 (syndecan 2)
- and1 (actinodin1)
- vwa2 (von Willebrand factor A domain containing 2)
- plod1a (procollagen-lysine, 2-oxoglutarate 5-dioxygenase 1a)
- jupa (junction plakoglobin a)
- dlx3b (distal-less homeobox 3b)
- prdm1a (PR domain containing 1a, with ZNF domain)
- il6 (interleukin 6 (interferon, beta 2))
- thbs4b (thrombospondin 4b)
- anxa3a (annexin A3a)
- gadd45aa (growth arrest and DNA damage inducible alpha a)
- pmaip1 (phorbol-12-myristate-13-acetate-induced protein 1)
- igf2b (insulin like growth factor 2b)

Set: chemokine production (GO:0032602)
